# sno(s)RNA-containing ribonucleoprotein complex

Organism: Rattus norvegicus
Source: Gene Ontology annotations
Aspect: cellular component
Evidence codes: IBA biological aspect of ancestor; IEA electronic annotation; ISO sequence orthology; ISS sequence or structural similarity

A ribonucleoprotein complex that contains an RNA molecule of the snoRNA family and associated proteins. Many are involved in a step of processing of rRNA molecules: cleavage, 2'-O-methylation, or pseudouridylation, but other RNA types can be targets as well. The majority fall into one of two classes, box C/D type or box H/ACA type, which are conserved across eukaryotes and archaea. Other members include the telomerase RNA and the ribonuclease MRP RNA.

Genes annotated directly (7):
- Naf1 (nuclear assembly factor 1 ribonucleoprotein): part of, IEA; ISS; IBA; ISO
- Lsm6 (LSM6 homolog, U6 small nuclear RNA and mRNA degradation associated): part of, IBA
- Nop58 (NOP58 ribonucleoprotein): part of, IEA; ISO
- Lsm6l1 (LSM6 homolog, U6 small nuclear RNA and mRNA degradation associated like 1): part of, IBA
- Ins2 (insulin 2): part of, IEA; ISO
- Nop56 (NOP56 ribonucleoprotein): part of, IEA; ISO
- Mphosph10 (M-phase phosphoprotein 10): part of, IEA

Further genes annotated to more specific terms (26):
- Snora74a (small nucleolar RNA, H/ACA box 74A)
- Rpp14 (ribonuclease P/MRP subunit p14)
- Nolc1 (nucleolar and coiled-body phosphoprotein 1)
- Rmp24 (ribonuclease MRP subunit p24)
- Rrp9 (ribosomal RNA processing 9, U3 small nucleolar RNA binding protein)
- Pop1 (POP1 ribonuclease P/MRP subunit)
- Rpp38 (ribonuclease P/MRP subunit p38)
- Nhp2 (NHP2 ribonucleoprotein)
- Fbll1 (fibrillarin like rRNA 2'-O-methyltransferase 1)
- Rmp64 (ribonuclease MRP subunit p64)
- Rpp25 (ribonuclease P/MRP subunit p25)
- Terc (telomerase RNA component)
- Nop10l1 (NOP10 ribonucleoprotein like 1)
- Dkc1 (dyskerin pseudouridine synthase 1)
- Pop5 (POP5 ribonuclease P/MRP subunit)
- RNase_MRP
- Pop4 (POP4 ribonuclease P/MRP subunit)
- Fbl (fibrillarin rRNA 2'-O-methyltransferase)
- Rpp40 (ribonuclease P/MRP subunit p40)
- Snora62 (small nucleolar RNA, H/ACA box 62)
- Snu13l1 (small nuclear ribonucleoprotein 13 like 1)
- Pop7 (POP7 ribonuclease P/MRP subunit)
- Nop10 (NOP10 ribonucleoprotein)
- Snu13 (small nuclear ribonucleoprotein 13)
- Rpp30 (ribonuclease P/MRP subunit p30)
- Gar1 (GAR1 ribonucleoprotein)

Identifier: GO:0005732
Parent terms: is a ribonucleoprotein complex
Child terms with annotated genes: ribonuclease MRP complex (12); box H/ACA RNP complex (9); box C/D RNP complex (8)
